Organism: Homo sapiens
Source: miEAA, GO Annotations indirect mature

microRNAs (81):
- hsa-miR-27a-3p
- hsa-miR-611
- hsa-miR-30a-5p
- hsa-miR-6889-5p
- hsa-miR-5093
- hsa-miR-497-5p
- hsa-miR-362-3p
- hsa-miR-195-5p
- hsa-miR-424-5p
- hsa-miR-6761-5p
- hsa-miR-4283
- hsa-miR-940
- hsa-miR-3921
- hsa-miR-194-3p
- hsa-miR-4700-3p
- hsa-miR-7112-5p
- hsa-miR-4728-5p
- hsa-miR-184
- hsa-miR-4436a
- hsa-miR-15b-5p
- hsa-miR-3688-3p
- hsa-miR-3135a
- hsa-miR-6722-3p
- hsa-miR-1909-3p
- hsa-miR-181a-5p
- hsa-miR-6838-5p
- hsa-miR-574-3p
- hsa-miR-5000-3p
- hsa-miR-378a-5p
- hsa-miR-15a-5p
- hsa-miR-3131
- hsa-miR-6742-5p
- hsa-miR-6757-5p
- hsa-miR-451b
- hsa-miR-5581-5p
- hsa-miR-4330
- hsa-miR-6883-5p
- hsa-miR-3142
- hsa-miR-4251
- hsa-miR-3939
- hsa-miR-181d-5p
- hsa-miR-4653-5p
- hsa-miR-1249-5p
- hsa-miR-6877-5p
- hsa-miR-4297
- hsa-miR-2276-5p
- hsa-miR-181c-5p
- hsa-miR-8485
- hsa-miR-223-3p
- hsa-miR-1827
- hsa-miR-6893-5p
- hsa-miR-542-5p
- hsa-miR-27b-3p
- hsa-miR-128-1-5p
- hsa-miR-6505-3p
- hsa-miR-1245b-5p
- hsa-miR-6895-5p
- hsa-miR-617
- hsa-miR-181b-5p
- hsa-miR-330-3p
- hsa-miR-149-3p
- hsa-miR-6808-5p
- hsa-miR-4763-3p
- hsa-miR-4756-3p
- hsa-miR-92a-3p
- hsa-miR-329-3p
- hsa-miR-6777-5p
- hsa-miR-4329
- hsa-miR-6797-5p
- hsa-let-7e-5p
- hsa-miR-1207-5p
- hsa-miR-128-2-5p
- hsa-miR-1296-3p
- hsa-miR-3925-5p
- hsa-miR-16-5p
- hsa-miR-877-3p
- hsa-miR-3919
- hsa-miR-3914
- hsa-miR-6785-5p
- hsa-miR-6721-5p
- hsa-miR-6734-3p

microRNA set: protein-arginine omega-N asymmetric methyltransferase activity (GO:0035242)
